Organism: Mus musculus
Source: singleCellBase
Tissue: Placentas

Markers, PMID 30402542 (2):
Cdh1 Krt8

Cell type: Epithelial cells, Placentas
Subtypes: Endoderm epithelial cells
Papers: A single-cell survey of the Human first-trimester placenta and decidua
